Gene set: DNAJB11
Species: Homo sapiens
Database: Enrichr library BioPlex 2017
Set type: proteins that physically interact with the named protein or belong to its complex
Resource: http://bioplex.hms.harvard.edu/

Genes (14):
- TUBA4A (tubulin alpha 4a)
- BORA (BORA aurora kinase A activator)
- SCCPDH (saccharopine dehydrogenase (putative))
- SIMC1 (SUMO interacting motifs containing 1)
- HSPA5 (heat shock protein family A (Hsp70) member 5)
- ROCK2 (Rho associated coiled-coil containing protein kinase 2)
- KCTD21 (potassium channel tetramerization domain containing 21)
- TUBB8 (tubulin beta 8 class VIII)
- NUBPL (NUBP iron-sulfur cluster assembly factor, mitochondrial)
- TUBA1A (tubulin alpha 1a)
- ZNG1C (Zn regulated GTPase metalloprotein activator 1C)
- SDF2 (stromal cell derived factor 2)
- SLC25A30 (solute carrier family 25 member 30)
- SDF2L1 (stromal cell derived factor 2 like 1)
